Organism: Homo sapiens
Source: Rat Genome Database disease ontology annotations
Evidence codes: IAGP association of genotype and phenotype

Genes annotated directly (1):
- DMRT1 (doublesex and mab-3 related transcription factor 1): IAGP from ClinVar PMID:25741868

Disease: 46,XY sex reversal 4
A 46 XY sex reversal characterized by an XY karyotype, phenotypically female genitalia and failure to develop secondary sexual characteristics at puberty including menstruation but with the absence of other features of the chromosome 9p deletion syndrome that has material basis in heterozygous deletion of a region on chromosome 9p.
Identifier: DOID:0111771
Synonyms: chromosome 9p24.3 deletion syndrome; complete or partial 46,XY gonadal dysgenesis with 9p24.3 deletion; SRXY4
Parent terms: is a chromosomal deletion syndrome; is a 46,XY complete gonadal dysgenesis
